# protein poly-ADP-ribosylation

Organism: Canis lupus familiaris
Source: Gene Ontology annotations
Aspect: biological process
Evidence codes: IEA electronic annotation

The transfer of multiple ADP-ribose residues from NAD to a protein amino acid, forming a poly(ADP-ribose) chain.

Genes annotated directly: involved in, IEA (7):
PARP1, PARP14, TNKS2, PARP9, PARP15, PARP2, PARP3

Identifier: GO:0070212
Synonyms: addition of poly-ADP-ribose to protein; poly(ADP-ribose) addition to protein; protein amino acid poly-ADP-ribosylation; protein poly(ADP-ribose) synthesis
Parent terms: is a post-translational protein modification
